# oxygen binding

Organism: Bos taurus
Source: Gene Ontology annotations
Aspect: molecular function
Evidence codes: IBA biological aspect of ancestor; IEA electronic annotation; ISS sequence or structural similarity

Binding to oxygen (O2).

Genes annotated directly (2):
- NGB (neuroglobin): enables, IEA; ISS; IBA
- ALB (albumin): contributes to, IEA; ISS

Genes annotated directly: enables, IEA (18):
- ADGB (androglobin)
- CBS (cystathionine beta-synthase)
- CYGB (cytoglobin)
- CYP2F1 (cytochrome P450 family 2 subfamily F member 1)
- E1BAP8
- HBA (hemoglobin, alpha 2)
- HBA1 (hemoglobin, alpha 1)
- HBB (hemoglobin, beta)
- HBE1 (hemoglobin, epsilon 1)
- HBE2 (globin, beta, epsilon 2)
- HBE4 (hemoglobin, beta, epsilon 4)
- HBG (hemoglobin, gamma)
- HBM (hemoglobin subunit mu)
- HBQ1 (hemoglobin, theta 1)
- HBZ (hemoglobin subunit zeta)
- LOC107131172 (hemoglobin fetal subunit beta-like)
- LOC528470 (hemoglobin subunit beta-like)
- MB (myoglobin)

Identifier: GO:0019825
Parent terms: is a small molecule binding
